# primary autosomal recessive microcephaly 12

Organism: Caenorhabditis elegans
Source: Alliance of Genome Resources disease annotations
Evidence codes: IEA electronic annotation

A primary autosomal recessive microcephaly that has material basis in homozygous or compound heterozygous mutation in the CDK6 gene on chromosome 7q21.

Associated genes (1):
- cdk-4 (Cyclin-dependent kinase 4 homolog): implicated via orthology, IEA based on CDK6 (Hsa)

Identifier: DOID:0070284
Synonyms: CDK6-related condition; MCPH12
Parent terms: is a autosomal recessive primary microcephaly
